RPS3 (Saccharomyces cerevisiae): relations recorded in curated interaction databases

RPS3 interacts with AAC1 (IntAct) [PMID 16429126]; AMN1 (IntAct) [PMID 16429126]; ARD1 (BioGRID) [PMID 17541948]; ART5 (IntAct) [PMID 17559233]; ATG13 (IntAct) [PMID 17559233]; BMS1 (IntAct) [PMID 16429126]; CCT4 (IntAct) [PMID 16429126]; CCT6 (IntAct/BioGRID) [PMID 16429126, 18511909]; CDC25 (IntAct) [PMID 16429126, 17559233]; CDC27 (IntAct) [PMID 16429126]; CDH1 (IntAct) [PMID 17559233]; COQ4 (IntAct) [PMID 16429126]; DSN1 (BioGRID) [PMID 21107429]; EMG1 (IntAct) [PMID 16429126]; ESF1 (IntAct/BioGRID) [PMID 15056729, 16429126]; FAS1 (IntAct) [PMID 16429126]; GBP2 (IntAct) [PMID 16429126]; GCN1 (IntAct/BioGRID) [PMID 16429126]; GSH1 (IntAct) [PMID 16429126]; HLR1 (IntAct) [PMID 17559233]; IDH2 (IntAct) [PMID 16429126]; IMD3 (IntAct) [PMID 16429126]; IMP3 (IntAct) [PMID 16429126]; IMP4 (IntAct) [PMID 16429126]; KRI1 (IntAct/BioGRID) [PMID 16429126].
RPS3 interacts with KRR1 (IntAct/BioGRID) [PMID 12150911, 15094838, 16429126]; LRE1 (IntAct) [PMID 17559233]; LSG1 (BioGRID) [PMID 12374754]; LSM3 (IntAct) [PMID 16429126]; LSP1 (IntAct) [PMID 17559233]; LTV1 (IntAct/BioGRID) [PMID 11283351, 16429126, 16738661, 16888326, 25213169, 26831757]; MAF1 (IntAct) [PMID 17559233]; MAK3 (BioGRID) [PMID 17541948]; MAS1 (IntAct) [PMID 16429126]; MCM10 (IntAct) [PMID 17559233]; MCM7 (BioGRID) [PMID 25172955]; MHP1 (IntAct) [PMID 17559233]; MKS1 (IntAct) [PMID 17559233]; NAB2 (BioGRID) [PMID 19840948]; NAF1 (BioGRID) [PMID 15798213]; NAT5 (BioGRID) [PMID 17541948]; NET1 (IntAct) [PMID 16429126]; NOB1 (IntAct/BioGRID) [PMID 16429126]; NOC4 (IntAct/BioGRID) [PMID 16429126, 29361028]; NOP14 (IntAct) [PMID 12150911, 16429126]; NOP56 (IntAct) [PMID 16429126]; NOP58 (IntAct) [PMID 16429126]; NPR1 (IntAct) [PMID 16429126, 17559233]; OLA1 (IntAct) [PMID 16429126]; ORC1 (IntAct/BioGRID) [PMID 16429126, 20595233].
RPS3 interacts with PEF1 (IntAct) [PMID 17559233]; PIN4 (IntAct) [PMID 16429126]; PNO1 (IntAct) [PMID 16429126]; PRP19 (BioGRID) [PMID 11804584]; PTK1 (IntAct) [PMID 17559233]; PTK2 (IntAct) [PMID 17559233]; PUS1 (IntAct) [PMID 16429126]; PWP2 (IntAct/BioGRID) [PMID 16429126]; RAI1 (IntAct/BioGRID) [PMID 12612077, 16429126, 17559233]; RBL2 (IntAct) [PMID 17559233]; RCL1 (IntAct) [PMID 16429126]; RCN2 (IntAct) [PMID 17559233]; RGP1 (IntAct) [PMID 16429126]; RIC1 (IntAct) [PMID 16429126]; RNR1 (IntAct) [PMID 16429126]; ROD1 (IntAct) [PMID 17559233]; RPF2 (IntAct) [PMID 23788678]; RPL10 (IntAct) [PMID 16429126]; RPL18A (IntAct/BioGRID) [PMID 16429126]; RPL23A (IntAct) [PMID 16429126]; RPL27A (IntAct) [PMID 16429126]; RPL3 (IntAct) [PMID 16429126]; RPL30 (IntAct) [PMID 16429126]; RPL35A (IntAct) [PMID 16429126]; RPL36A (IntAct) [PMID 16429126].
RPS3 interacts with RPN1 (IntAct/BioGRID) [PMID 16429126, 18757749]; RPN2 (IntAct) [PMID 16429126]; RPS13 (IntAct) [PMID 16429126]; RPS17A (IntAct) [PMID 16429126]; RPS17B (IntAct) [PMID 16429126]; RPS2 (BioGRID) [PMID 22570489]; RPS20 (IntAct) [PMID 16429126]; RPS5 (IntAct) [PMID 16429126]; RRP1 (BioGRID) [PMID 15100437]; RRP12 (IntAct) [PMID 16429126]; RRP9 (IntAct) [PMID 16429126]; SAP1 (IntAct) [PMID 17559233]; SEC63 (BioGRID) [PMID 22940862]; SLF1 (BioGRID) [PMID 25569619]; SLX4 (IntAct) [PMID 17559233]; SND1 (IntAct) [PMID 17559233]; SNT1 (IntAct) [PMID 17559233]; SSA1 (IntAct/BioGRID) [PMID 17559233, 19536198, 23217712, 26217697]; SSA2 (IntAct) [PMID 17559233, 19536198]; SYT1 (IntAct) [PMID 17559233]; TAF1 (IntAct/BioGRID) [PMID 16429126]; TIF1 (IntAct) [PMID 16429126]; TOM1 (IntAct/BioGRID) [PMID 16429126, 27552055]; TOP1 (IntAct) [PMID 16429126]; TSR1 (IntAct) [PMID 16429126].
RPS3 interacts with URB1 (BioGRID) [PMID 15226434]; UTP15 (IntAct) [PMID 16429126]; UTP18 (IntAct) [PMID 16429126]; UTP20 (IntAct) [PMID 16429126]; UTP4 (IntAct) [PMID 16429126]; UTP6 (IntAct) [PMID 16429126, 17559233]; VPS52 (BioGRID) [PMID 22940862]; XBP1 (IntAct) [PMID 17559233].
RPS3 is in a complex with RPS12 (IntAct) [PMID 14681455, 26565899, 26686636, 29155690]; RPS13 (IntAct) [PMID 14681455, 26565899, 26686636, 29155690]; RPS15 (IntAct) [PMID 14681455, 26565899, 26686636, 29155690]; RPS2 (IntAct) [PMID 14681455, 26565899, 26686636, 29155690]; RPS20 (IntAct) [PMID 14681455, 26565899, 26686636, 29155690]; RPS5 (IntAct) [PMID 14681455, 26565899, 26686636, 29155690].